Structure: germ cell of testis
Species: Mus musculus
Database: Alliance of Genome Resources curated wild-type expression
Identifier: EMAPA:17975
Parent terms: is a germ cell of gonad; part of seminiferous cord; part of primary sex cord; part of seminiferous tubule
Child terms with annotated genes: spermatogonium (155); spermatocyte (256); spermatid (196); spermatozoon (70)
Aspect: anatomical structure

Genes expressed here (286):
- Aspm (abnormal spindle microtubule assembly): (TS24, RNA in situ) PMID:12351193; (TS28, RNA in situ) PMID:12351193; 1 more
- Dnmt3l: (TS25, RT-PCR) PMID:15739230; (TS24, immunohistochemistry) PMID:15567719; 3 more
- Htr7: (TS28, knock-in reporter)
- Klk1b24: (TS28, RNA in situ) PMID:12051830
- Bcl2l1: (TS21, immunohistochemistry) PMID:14623242; (TS21, RT-PCR) PMID:14623242; 1 more
- Tgfbr1: (TS27, immunohistochemistry) PMID:20346356; (TS21, immunohistochemistry) PMID:20346356; 1 more
- Ccna2: (TS28, immunohistochemistry) PMID:29087293; (TS28, immunohistochemistry) PMID:28380054; 1 more
- Atp1a4: (TS28, knock-in reporter) PMID:23229519
- Tgfb3: (TS27, immunohistochemistry) PMID:20346356; (TS21, immunohistochemistry) PMID:20346356; 1 more
- Hbp1: (TS22, RNA in situ) PMID:15162515
- Ehmt2: (TS28, immunohistochemistry) PMID:17599069
- Uchl1: (TS22, immunohistochemistry) PMID:14562616
- Lcn2: (TS28, RNA in situ) PMID:12051830
- Dpt: (TS24, RNA in situ)
- Nup50 (nucleoporin 50): (TS23, knock-in reporter) PMID:26515778; (TS23, immunohistochemistry) PMID:26515778; 2 more
- Tex19.1: (TS24, RNA in situ) PMID:22447323; (TS27, RNA in situ) PMID:22447323; 2 more
- Ccna1: (TS28, RNA in situ) PMID:28380054
- Pds5b: (TS28, RNA in situ) PMID:17652350
- Men1: (TS28, RNA in situ) PMID:9893060
- Spag1 (sperm associated antigen 1): (TS28, RNA in situ) PMID:10527845
- Nanos2: (TS28, knock-in reporter) PMID:16806845; (TS27, immunohistochemistry) PMID:29339164; 19 more
- Ppp1r11: (TS28, immunohistochemistry) PMID:17342733
- Sycp1: (TS28, immunohistochemistry) PMID:31059511; (TS22, immunohistochemistry) PMID:14561636
- Dmrt3: (TS23, RNA in situ) PMID:12609607
- Pkd2: (TS28, immunohistochemistry) PMID:10409293
- Parp1: (TS20, immunohistochemistry) PMID:40542648
- Fzd9: (TS28, northern) PMID:10198163
- Usp48 (ubiquitin specific peptidase 48): (TS28, immunohistochemistry) PMID:25575566
- Bnc1: (TS28, immunohistochemistry) PMID:26923665; (TS27, immunohistochemistry) PMID:26923665
- Sohlh1: (TS27, immunohistochemistry) PMID:27149259; (TS26, immunohistochemistry) PMID:27149259; 2 more
- Kiz: (TS24, immunohistochemistry) PMID:18423593; (TS21, immunohistochemistry) PMID:18423593; 3 more
- Cdkn1a: (TS21, immunohistochemistry) PMID:25142465
- A130040M12Rik: (TS24, RNA in situ)
- Mybl1: (TS28, RNA in situ) PMID:8808690
- Porcn: (TS21, immunohistochemistry) PMID:40063068
- Psmc4: (TS21, RNA in situ) PMID:14595844
- Pcna: (TS20, immunohistochemistry) PMID:21844366
- Supt6: (TS22, RNA in situ) PMID:33749946
- Ly6k (lymphocyte antigen 6 family member K): (TS26, immunohistochemistry) PMID:20920470; (TS28, immunohistochemistry) PMID:20920470; 1 more
- Tfcp2: (TS22, immunohistochemistry) PMID:27612612
- Catsper1: (TS28, RT-PCR) PMID:29042633
- Pgk1: (TS28, immunohistochemistry) PMID:22654668
- Ythdc2: (TS28, immunohistochemistry) PMID:28380054
- Mki67: (TS22, immunohistochemistry) PMID:33929507; (TS21, immunohistochemistry) PMID:25142465; 6 more
- Rnaseh2a: (TS28, immunohistochemistry) PMID:22579044
- H2ax: (TS20, immunohistochemistry) PMID:40542648; (TS22, immunohistochemistry) PMID:14561636; 5 more
- Cep55: (TS28, immunohistochemistry) PMID:20176808
- Kmt2c: (TS21, RNA in situ) PMID:16459028
- Ptpro: (TS28, knock-in reporter)
- Fkbp6: (TS26, immunohistochemistry) PMID:22902560
- Usp9x: (TS21, immunohistochemistry) PMID:14516667; (TS21, RNA in situ) PMID:14516667; 2 more
- Gata4: (TS24, RNA in situ); (TS28, immunohistochemistry) PMID:9636081; 1 more
- Ifitm3: (TS21, RNA in situ) PMID:14516695
- Rtel1: (TS28, knock-in reporter) PMID:30196476
- Dppa4: (TS22, RNA in situ); (TS24, RNA in situ)
- Tgfbr2: (TS26, immunohistochemistry) PMID:20346356; (TS27, immunohistochemistry) PMID:20346356; 1 more
- Htt: (TS28, RNA in situ) PMID:8528205
- Yy1: (TS22, immunohistochemistry) PMID:27612612
- Dnmt3a: (TS25, RT-PCR) PMID:15739230; (TS23, RT-PCR) PMID:15739230; 4 more
- Ptgdr2: (TS21, immunohistochemistry) PMID:25142465
- Cnot3: (TS23, immunohistochemistry) PMID:20133598
- Zbtb16: (TS26, immunohistochemistry) PMID:28341395; (TS27, immunohistochemistry) PMID:28341395; 5 more
- Phgdh: (TS24, immunohistochemistry) PMID:39262797; (TS20, immunohistochemistry) PMID:39262797; 2 more
- Aimp1: (TS28, RNA in situ) PMID:11232242
- Prdm1: (TS20, knock-in reporter) PMID:25800778
- Pramel3a: (TS24, RNA in situ)
- Atrx: (TS28, immunohistochemistry) PMID:21427128; (TS25, immunohistochemistry) PMID:21427128; 2 more
- Setdb2: (TS22, RNA in situ) PMID:20826732
- Ccnb1: (TS20, immunohistochemistry) PMID:40542648
- Slc17a5 (solute carrier family 17 (anion/sugar transporter), member 5): (TS28, immunohistochemistry) PMID:16023578
- Avpr1a: (TS28, knock-in reporter)
- Cck: (TS28, knock-in reporter)
- Kcnu1: (TS28, western) PMID:19516020
- Sufu: (TS27, RNA in situ) PMID:16958114; (TS27, immunohistochemistry) PMID:16958114
- B3galt5 (UDP-Gal:betaGlcNAc beta 1,3-galactosyltransferase, polypeptide 5): (TS28, knock-in reporter)
- Tdrd9: (TS24, immunohistochemistry) PMID:20439430
- Erbb2 (erb-b2 receptor tyrosine kinase 2): (TS21, immunohistochemistry) PMID:10545246
- Ntsr1: (TS28, knock-in reporter)
- Uba6 (ubiquitin-like modifier activating enzyme 6): (TS22, RNA in situ) PMID:20826732
- Nlrp14 (NLR family, pyrin domain containing 14): (TS28, immunohistochemistry) PMID:15590904
- Hpgds: (TS21, RNA in situ) PMID:21887724; (TS25, RNA in situ) PMID:21887724
- Dmrt1: (TS24, immunohistochemistry) PMID:32852840; (TS21, RNA in situ) PMID:10640721; 4 more
- Mageb4: (TS26, immunohistochemistry) PMID:10706124; (TS26, RNA in situ) PMID:10706124; 4 more
- Spi1: (TS20, immunohistochemistry) PMID:17913791; (TS23, immunohistochemistry) PMID:17913791; 1 more
- Grik5: (TS28, knock-in reporter)
- Birc5: (TS28, immunohistochemistry) PMID:9990045
- Foxo1: (TS25, immunohistochemistry) PMID:28341395; (TS24, immunohistochemistry) PMID:29339164; 2 more
- H3f3a: (TS28, knock-in reporter) PMID:10556297
- Igf2bp3: (TS24, immunohistochemistry) PMID:16049158
- Dpep3: (TS28, immunohistochemistry) PMID:21724266
- Esco2 (establishment of sister chromatid cohesion N-acetyltransferase 2): (TS22, RNA in situ) PMID:20826732
- Smim19: (TS28, RNA in situ) PMID:12051830
- Nfil3: (TS28, knock-in reporter) PMID:19995955
- Mok: (TS28, RNA in situ)
- Dcp1a: (TS28, immunohistochemistry) PMID:20133598
- Acvrl1: (TS28, knock-in reporter)
- Ddx4: (TS26, immunohistochemistry) PMID:26742488; (TS26, immunohistochemistry) PMID:33517883; 77 more
- Gpr3: (TS28, knock-in reporter)
- Tex101: (TS22, RNA in situ) PMID:15689535; (TS28, immunohistochemistry) PMID:21724266; 5 more
- Tssk3: (TS28, northern) PMID:11597141; (TS28, RT-PCR) PMID:11597141
- Gfra1: (TS24, immunohistochemistry) PMID:29339164; (TS25, immunohistochemistry) PMID:29339164; 3 more
- Fos: (TS21, RT-PCR) PMID:8369223; (TS23, RT-PCR) PMID:8369223; 1 more
- Mthfr: (TS26, immunohistochemistry) PMID:24048573; (TS23, immunohistochemistry) PMID:24048573
- Cenpa: (TS28, immunohistochemistry) PMID:28380054
- Serpinb6a: (TS28, RNA in situ) PMID:16175637
- Mos: (TS23, RT-PCR) PMID:8369223; (TS22, RT-PCR) PMID:8369223; 1 more
- Catsperg2: (TS28, immunohistochemistry) PMID:19516020; (TS28, western) PMID:19516020
- Vdac1: (TS28, immunohistochemistry) PMID:24040265
- Il6st: (TS28, immunohistochemistry) PMID:11599050; (TS22, immunohistochemistry) PMID:11599050
- Esrrb: (TS22, immunohistochemistry) PMID:15003627; (TS23, RNA in situ) PMID:15003627; 5 more
- Kdr: (TS24, knock-in reporter) PMID:20848132; (TS25, knock-in reporter) PMID:20848132; 1 more
- Sqstm1: (TS28, immunohistochemistry) PMID:31059511
- Tgfbr3: (TS28, immunohistochemistry) PMID:18236212; (TS27, immunohistochemistry) PMID:18236212
- Cyp51: (TS28, immunohistochemistry) PMID:30420384
- Fut4: (TS23, immunohistochemistry) PMID:14550528; (TS20, immunohistochemistry) PMID:12524542; 4 more
- B3gnt2: (TS28, knock-in reporter)
- Spin1: (TS23, immunohistochemistry) PMID:39294378; (TS22, immunohistochemistry) PMID:39294378; 5 more
- Cfap144: (TS28, RNA in situ) PMID:30279523
- Adam19 (ADAM metallopeptidase domain 19): (TS25, immunohistochemistry) PMID:16884740; (TS27, immunohistochemistry) PMID:16884740; 1 more
- Eif1: (TS28, RNA in situ) PMID:12051830
- Boll: (TS28, immunohistochemistry) PMID:24086306
- Pou5f1: (TS20, RNA in situ) PMID:16166252; (TS20, RNA in situ) PMID:25824710; 35 more
- Dazl: (TS22, immunohistochemistry) PMID:33749946; (TS28, immunohistochemistry) PMID:24086306; 2 more
- Bhlhe41: (TS28, immunohistochemistry) PMID:30988352; (TS26, immunohistochemistry) PMID:30988352; 1 more
- Kpna4: (TS24, immunohistochemistry) PMID:17654710; (TS28, immunohistochemistry) PMID:17654710
- Aurkc: (TS28, RNA in situ)
- Arf6: (TS23, RNA in situ) PMID:21069828; (TS21, RNA in situ) PMID:21069828; 1 more
- Pias1: (TS21, immunohistochemistry) PMID:17440973
- Gcna: (TS25, immunohistochemistry) PMID:15042697; (TS25, immunohistochemistry) PMID:25142465; 68 more
- Dppa2: (TS21, immunohistochemistry) PMID:16990585
- Htatsf1: (TS28, RNA in situ) PMID:38458200
- Sirt1: (TS28, immunohistochemistry) PMID:12482959
- Bax: (TS21, immunohistochemistry) PMID:14623242; (TS23, RT-PCR) PMID:14623242; 1 more
- Cripto (cripto, EGF-CFC family member): (TS21, immunohistochemistry) PMID:23034635
- Catsperb: (TS28, western) PMID:17478420; (TS28, immunohistochemistry) PMID:17478420
- Pdcd10: (TS23, immunohistochemistry) PMID:26386873; (TS21, immunohistochemistry) PMID:26386873; 3 more
- Cacng4 (calcium channel, voltage-dependent, gamma subunit 4): (TS28, knock-in reporter)
- Cst9: (TS20, RNA in situ) PMID:10707901; (TS25, RNA in situ) PMID:18391548
- Tex14: (TS21, immunohistochemistry) PMID:22245112; (TS28, immunohistochemistry) PMID:20176808
- Cstdc1 (cystatin domain containing 1): (TS25, RNA in situ) PMID:18391548
- Lmnb1: (TS28, immunohistochemistry) PMID:28380054
- B3galt2: (TS28, knock-in reporter)
- Piwil2: (TS26, immunohistochemistry) PMID:22902560; (TS21, RNA in situ) PMID:19114715; 5 more
- Nr5a2: (TS21, RNA in situ) PMID:16003771; (TS27, RNA in situ) PMID:16003771
- Cnot7: (TS23, immunohistochemistry) PMID:20133598
- Tial1: (TS22, immunohistochemistry) PMID:9482885
- Ifitm1: (TS21, RNA in situ) PMID:14516695
- Igf2bp1: (TS24, immunohistochemistry) PMID:16049158
- Tex19.2: (TS24, RNA in situ) PMID:22447323; (TS26, RNA in situ) PMID:22447323
- Bnc2: (TS27, immunohistochemistry) PMID:26923665
- Gmcl1: (TS21, RNA in situ) PMID:10448096
- Rif1: (TS21, immunohistochemistry) PMID:15042697; (TS28, immunohistochemistry) PMID:15042697; 1 more
- Ipo5 (importin 5): (TS21, immunohistochemistry) PMID:17654710; (TS24, immunohistochemistry) PMID:17654710; 1 more
- Lbx2: (TS28, RNA in situ) PMID:20820887; (TS28, RNA in situ) PMID:18304314
- Pnpla7: (TS24, RNA in situ); (TS22, RNA in situ)
- Fgfr2: (TS20, immunohistochemistry) PMID:20833365
- Ptk2: (TS21, immunohistochemistry) PMID:20737507
- Aurka: (TS28, RNA in situ)
- Sycp3: (TS28, immunohistochemistry) PMID:26742488; (TS28, immunohistochemistry) PMID:31059511; 13 more
- Scara5: (TS20, RNA in situ) PMID:16245330; (TS28, RNA in situ) PMID:16245330
- Ptgds: (TS20, RNA in situ) PMID:11874911; (TS28, RNA in situ) PMID:12051830; 1 more
- H2-Q: (TS28, RNA in situ) PMID:12051830
- Spatc1 (spermatogenesis and centriole associated 1): (TS28, immunohistochemistry) PMID:20542897
- Srsf10: (TS28, immunohistochemistry) PMID:17427975
- Kpnb1: (TS22, immunohistochemistry) PMID:17654710; (TS24, immunohistochemistry) PMID:17654710; 2 more
- Mc4r: (TS20, immunohistochemistry) PMID:37127675
- Atf7ip2: (TS24, RNA in situ) PMID:17431699
- Rps6: (TS26, immunohistochemistry) PMID:28341395; (TS27, immunohistochemistry) PMID:28341395
- Cnot1: (TS23, immunohistochemistry) PMID:20133598
- Egfl7 (EGF-like domain 7): (TS21, immunohistochemistry) PMID:18556249; (TS20, immunohistochemistry) PMID:18556249
- Stk10: (TS21, RNA in situ) PMID:8956278
- Kdm5b: (TS24, immunohistochemistry) PMID:30304676
- Myc: (TS22, RT-PCR) PMID:8369223; (TS23, RT-PCR) PMID:8369223; 1 more
- Rnaseh2b: (TS28, immunohistochemistry) PMID:22579044
- Nkx1-2: (TS28, RNA in situ) PMID:10681422
- Jun: (TS22, RT-PCR) PMID:8369223; (TS23, RT-PCR) PMID:8369223; 1 more
- Nanog: (TS21, immunohistochemistry) PMID:15939376; (TS25, immunohistochemistry) PMID:25142465; 2 more
- Cdh1: (TS27, immunohistochemistry) PMID:28341395; (TS27, immunohistochemistry) PMID:29339164; 21 more
- Oprd1: (TS28, knock-in reporter)
- Aven: (TS28, RNA in situ) PMID:12971998
- Ddit4: (TS20, RNA in situ) PMID:22797524
- S1pr4: (TS28, knock-in reporter)
- Casp3: (TS22, immunohistochemistry) PMID:33929507; (TS23, immunohistochemistry) PMID:33929507; 2 more
- Smad2: (TS21, immunohistochemistry) PMID:23034635
- Atad2: (TS28, western) PMID:20581866
- Stk36: (TS28, RNA in situ) PMID:9811851
- M1ap: (TS28, knock-in reporter) PMID:23269666
- Pttg1: (TS24, RNA in situ)
- Topaz1: (TS28, immunohistochemistry) PMID:22069478
- Tes: (TS28, RT-PCR) PMID:15546883
- Nr6a1: (TS28, knock-in reporter) PMID:19164181
- Cdh2: (TS22, immunohistochemistry) PMID:9240562
- Chd4: (TS21, RNA in situ) PMID:14595844
- Pgk2: (TS28, immunohistochemistry) PMID:22654668
- Coq4: (TS28, RNA in situ) PMID:12051830
- Ccm2: (TS23, immunohistochemistry) PMID:26386873; (TS25, immunohistochemistry) PMID:26386873; 2 more
- Trp53bp1: (TS20, immunohistochemistry) PMID:40542648
- Mak: (TS28, RNA in situ) PMID:8359591
- Pnldc1: (TS28, immunohistochemistry) PMID:27515512
- Spocd1: (TS24, knock-in reporter) PMID:39294378; (TS24, immunohistochemistry) PMID:39294378
- Slc16a1: (TS21, immunohistochemistry) PMID:41811847
- Chek1: (TS22, immunohistochemistry) PMID:17290426
- Map3k7: (TS23, immunohistochemistry) PMID:12711537; (TS22, immunohistochemistry) PMID:12711537
- Cnot9: (TS23, immunohistochemistry) PMID:20133598
- Clspn: (TS22, immunohistochemistry) PMID:17290426
- Odad3: (TS28, knock-in reporter) PMID:38920681
- Lrp4: (TS24, RNA in situ) PMID:16434236; (TS21, RNA in situ) PMID:16434236
- Msi1 (musashi RNA-binding protein 1): (TS28, immunohistochemistry) PMID:24671879
- Cd99l2: (TS28, RNA in situ) PMID:12706889
- Pecam1: (TS23, immunohistochemistry) PMID:12736726; (TS23, immunohistochemistry) PMID:14561636; 24 more
- Tdrd1: (TS24, immunohistochemistry) PMID:20439430; (TS26, immunohistochemistry) PMID:22902560; 2 more
- Htr1f: (TS28, knock-in reporter)
- Hif1a: (TS28, immunohistochemistry) PMID:27148974
- Zmiz2: (TS21, immunohistochemistry) PMID:19931425; (TS21, RNA in situ) PMID:19931425; 1 more
- Tgfb2: (TS24, immunohistochemistry) PMID:20346356; (TS27, immunohistochemistry) PMID:20346356; 1 more
- Dppa3: (TS24, immunohistochemistry) PMID:11900980; (TS20, immunohistochemistry) PMID:23595900; 6 more
- Nkd1: (TS28, western) PMID:15546883
- Sdc4: (TS24, RNA in situ); (TS22, RNA in situ)
- Hsp90aa1: (TS24, immunohistochemistry) PMID:12136260; (TS22, immunohistochemistry) PMID:12136260
- Cst12: (TS25, RNA in situ) PMID:18391548
- Bcar3: (TS21, immunohistochemistry) PMID:21654156; (TS20, immunohistochemistry) PMID:21654156
- Tesc: (TS22, immunohistochemistry) PMID:19345287
- Itih2: (TS28, RNA in situ) PMID:12051830
- Ret: (TS26, immunohistochemistry) PMID:28341395
- Mapk3: (TS26, immunohistochemistry) PMID:28341395; (TS27, immunohistochemistry) PMID:28341395
- Xlr: (TS28, immunohistochemistry) PMID:17475928
- Ndc1: (TS28, immunohistochemistry) PMID:24045954
- Gpat2 (glycerol-3-phosphate acyltransferase 2, mitochondrial): (TS24, RNA in situ)
- Grm7 (glutamate receptor, metabotropic 7): (TS28, knock-in reporter)
- Anxa11 (annexin A11): (TS21, immunohistochemistry) PMID:16127703
- Celf1: (TS28, immunohistochemistry) PMID:17130239
- Aff4: (TS28, immunohistochemistry) PMID:16024815
- Hspa9 (heat shock protein family A (Hsp70) member 9): (TS28, immunohistochemistry) PMID:7577442
- Spock2: (TS24, RNA in situ)
- Catsper1au: (TS28, RT-PCR) PMID:29042633
- Erbb3 (erb-b2 receptor tyrosine kinase 3): (TS21, immunohistochemistry) PMID:10545246
- Wsb2: (TS21, immunohistochemistry) PMID:17504919; (TS27, RNA in situ) PMID:17504919; 2 more
- Piwil1: (TS28, RNA in situ) PMID:12062093
- Zfp148: (TS20, immunohistochemistry) PMID:12524542; (TS21, immunohistochemistry) PMID:12524542
- Kpna3: (TS28, immunohistochemistry) PMID:17654710; (TS24, immunohistochemistry) PMID:17654710
- Stra8: (TS26, RNA in situ) PMID:29339164; (TS26, RNA in situ) PMID:28341395; 5 more
- Rec8: (TS28, immunohistochemistry) PMID:29087293
- Dmc1: (TS28, immunohistochemistry) PMID:28380054
- Creb3l4: (TS28, northern) PMID:15938716
- Msi2: (TS28, immunohistochemistry) PMID:24671879
- Ptger1: (TS28, knock-in reporter)
- Xrn1: (TS23, immunohistochemistry) PMID:20133598
- Edc4: (TS28, immunohistochemistry) PMID:19114715
- Rnaseh2c: (TS28, immunohistochemistry) PMID:22579044
- Sall4: (TS20, immunohistochemistry) PMID:22572102
- Pspc1: (TS22, immunohistochemistry) PMID:31299635; (TS20, immunohistochemistry) PMID:31299635; 1 more
- Stc1: (TS22, immunohistochemistry) PMID:11146507; (TS25, immunohistochemistry) PMID:11146507
- Dnmt3b: (TS20, RT-PCR) PMID:15739230; (TS23, RT-PCR) PMID:15739230; 4 more
- Pkd2l2: (TS28, knock-in reporter)
- Arl13b: (TS21, immunohistochemistry) PMID:25224227
- Rb1: (TS20, immunohistochemistry) PMID:33929507; (TS21, immunohistochemistry) PMID:33929507; 5 more
- Ctnnb1: (TS28, western) PMID:15546883; (TS28, immunohistochemistry) PMID:15546883; 1 more
- Crim1 (cysteine rich transmembrane BMP regulator 1): (TS21, RT-PCR) PMID:11084657
- Ror2: (TS26, RNA in situ) PMID:24753105; (TS26, immunohistochemistry) PMID:24753105
- Trp63: (TS25, immunohistochemistry) PMID:12951416; (TS23, immunohistochemistry) PMID:12951416; 5 more
- Ddx6 (DEAD-box helicase 6): (TS21, immunohistochemistry) PMID:20133598; (TS20, immunohistochemistry) PMID:20133598; 2 more
- Cacna1h: (TS28, RNA in situ) PMID:12060068
- Cst8: (TS25, RNA in situ) PMID:18391548
- Tspan3: (TS28, RNA in situ) PMID:12051830
- Zrsr2: (TS28, RNA in situ) PMID:38458200
- Piwil4: (TS24, western) PMID:20439430; (TS20, immunohistochemistry) PMID:28461596; 4 more
- Stat3: (TS21, immunohistochemistry) PMID:15749075; (TS28, immunohistochemistry) PMID:15749075; 1 more
- Morc2b: (TS28, immunohistochemistry) PMID:29329290
- Dcp2: (TS21, immunohistochemistry) PMID:20133598; (TS20, immunohistochemistry) PMID:20133598; 4 more
- L1td1: (TS20, immunohistochemistry) PMID:40542648
- Trp53 (transformation related protein 53): (TS21, immunohistochemistry) PMID:12524542; (TS20, immunohistochemistry) PMID:12524542
- Sox9: (TS20, knock-in reporter) PMID:19384968; (TS22, knock-in reporter) PMID:19384968
- Mybl2: (TS28, RNA in situ) PMID:8808690
- Wdr5: (TS21, immunohistochemistry) PMID:22523547; (TS20, immunohistochemistry) PMID:22523547
- Phf13 (PHD finger protein 13): (TS24, RNA in situ)
- Ccnb3: (TS28, RNA in situ) PMID:28380054
- Tdrd5: (TS22, RNA in situ) PMID:15465492; (TS24, RNA in situ)
- Kdm1a: (TS24, immunohistochemistry) PMID:30304676
- Rbm38 (RNA binding motif protein 38): (TS22, RNA in situ) PMID:33749946
- Itgb1: (TS20, immunohistochemistry) PMID:10079228
- Meioc: (TS28, immunohistochemistry) PMID:28380054
- Wt1: (TS21, RT-PCR) PMID:11084657
- Kit: (TS22, immunohistochemistry) PMID:11599050; (TS28, RT-PCR) PMID:15546883; 5 more
- Tbrg4: (TS22, RNA in situ) PMID:33749946
- Agt: (TS28, RNA in situ) PMID:12051830
- Mapk1: (TS26, immunohistochemistry) PMID:28341395; (TS27, immunohistochemistry) PMID:28341395

Further genes annotated to more specific terms (288):
Ehd1, Aym1, Rpa1, Bcl2l10, Pou2f2, Gins1, Uba1, Mad2l2, Pabpc1, Cby2, Klf7, Ltbp1, Sox5, Rbm11, Gpx4, Kdm5d, Spire2, Upf2, Zfp40, Map7, Lipg, Cadm1, Limk1, Cdca8, Melk,
Smarca5, Phpt1, Dmrtc2, Brca1, Fanca, Hormad2, Rgs3, Nanos3, Ca9, Irx1, Cd59b, Zfy2, Cdc25b, Stk35os1, Lmo4, Tubg2, Abcf1, Dnmt1, Pabpc1l, Mocs2, Dnai2, Pnck, Ddb1, Dnaaf6rt, Hook1,
Cenpc1, Tssk2, Kpna2, Zcwpw1, Btbd18, Trim24, Slx, Dnah9, Neat1, Plcz1, Exosc1, Pld3, Sun1, Gaa, Nbn, Nek4, Ptch2, Atp10a, Ezh1, Dnai1, Rpusd4, Meiob, Pbx4, Arl4a, 1700028K03Rik,
Canx, Iws1, Odf2, Hnf4g, Dnah7b, Socs7, Rpa2, Fbxo38, Flcn, Zscan21, Ybx2, Plvap, Wnt1, Acvr2a, Uba1y, Usp42, Kash5, Smc3, Rybp, Sh3gl3, Scn11a, Crem, Hap1, Prss21, Lrrc34,
Sh3gl2, Tubb4b, T, Ptpn23, Carm1, Ksr1, Rhox13, Mast4, Spata6, Ica1, Sox30, Hephl1, Ddx3y, Tubb4a, Acvr2b, Nusap1, Ceacam10, G6pd2, Terf1, Sry, Actb, Stk35, G6pdx, Foxj2, Ppm1b,
Suv39h1, Acox3, Dnali1, Dip2a, Atp8a2, Eppin, Kif11, Timeless, Cracd, Kncn, Nsmce2, Pde8a, Gtsf2, Cd48, Cep295nl, Hey1, Cdc25a, Clgn, Smad4, Zfy1, Stk17b, Scpep1, Suv39h2, Tex12, Gm6687,
Fscb, Hormad1, Fbxo5, Capn11, Zfp296, Kat5, Chtf18, Poli, Adh7, Lyar, Syce2, Tug1, Usp25, Dnah7a, Smo, Sycp2, Tsks, Kctd19, 4930434J08Rik, Faf1, Tcte2, Ros1, Mapk8ip1, Pomt2, Tdrd7,
Fbxo43, Phf6, Rad51, Cd2ap, Ybx3, Cbx1, H1f6, Cdk14, Sfpq, Atxn3, Meiosin, Usp2, Smc5, Cd59a, Smc1b, Ddx25, Sox3, Smarca1, Akap3, Cfap161, Ggn, Lgals4, Prdm4, Kcnk4, Tex9,
Siah2, Krit1, Tex55, Adcy10, Abl1, Cst3, Xist, Atr, Etv5, Faap20, Tnp2, Manf, Mapk10, Tdrd6, Ilf2, Foxj1, Cep164, Cfap157, Spata32, Mei4, Kctd13, Spaca9, Emg1, Tubg1, Stk33,
Spo11, Ilf3, 1700102P08Rik, 1700013H16Rik, Adcy3, Atxn7, Ptprc, Hdac1, Atp1a1, Limk2, Tssk1, Trip13, 4931439C15Rik, Trim60, Dnah7c, Lsm14a, Dact1, Wnk1, Pomt1, Gli1, H2bc22, Adad2, Inppl1, Ttc8, Pafah1b1,
Sohlh2, Gtsf1, Sh3gl1, Sumo1, Tesmin, Mir34c, Brd2, Lin28a, Adam11, Mael, Cimap3, Clmn, Cdkn2a, Cbln4, Gli3, Rrp15, Fam50b, Ciz1, Cfap206, Ipo11, Cxxc1, Gtf2ird1, Gli2, Ca12, Smg1,
Ccdc89, Dkkl1, Atm, Nol6, Gtsf1l, Ncoa4, Ss18l1, Pde11a, Col16a1, Kat8, Mlh1, Pam16, Polk
